ETV5 (ETS variant transcription factor 5)
Homo sapiens, ChEA3 tissue library, lymphatic

Content: genes co-expressed with the factor in samples of this tissue

Co-expressed genes (300):
GLIS3 SYTL4 DCBLD2 ATP13A3 NECTIN2 MYO1B HRH1 B4GALT2 GART SHROOM4 ITGA3 CADM4 SPRED1 SPRY4 AC008522.1 POLR1A PSG3 TRAK2 TRIM32 MYL7 FGFR1 PHETA2 RP11-314N13.10 SERPINE3 CTBP2
CHST10 MTOR LAMB1 MAPK6P3 RPS20P31 ARFGEF2 MYOF CDC42BPB RP1-27O5.3 TEKT1 ASAP2 GIT1 CD207 RAI14 BCL2L12 PPP1R13B RPRD1A MCC CKAP4 TNFRSF6B TRIM2 FJX1 PPM1D RP11-378G13.2 PLSCR2
RPL35P2 FAM228A CLN6 TBX4 DNAH5 PRXL2B NAGA RP11-212D19.5 PXDN CH507-236L23.2 CH507-338C24.2 BCLAF1P2 CYCSP32 RP11-807E13.2 UBE2CP2 RP11-573M3.3 FKBP10 RP11-718B12.5 RP3-342P20.2 IFNA5 MTNR1B KLF3P1 ARMCX2 RP5-1073F15.1 AC062016.2
HMGN1P36 RP11-142L1.3 NDUFA8P1 MKI67P1 COX15 RP11-428L21.2 AP000662.9 CTB-10G5.1 RPL26P35 RP4-673D20.5 RP11-109M19.4 SDHDP2 RP11-544M22.3 AC006195.2 MYL12BP2 RP11-883G10.1 PXT1 IGKV1D-16 MIPEPP1 AC016894.1 RPS4XP14 MAMLD1 CDH10 SIRAL1 RP1-223H12.5
ZNF519P4 BMAL2 CYFIP1 CYCSP55 AC010522.1 AP001258.5 HOXA5 RP11-491H9.4 CLEC9A RAPH1 RP11-417N10.5 LTV1P1 KIRREL1 SLC30A1 NKAIN1 TRAJ17 NETO2 ANXA2 TRAJ30 EIF2S2P5 RP11-708L7.9 RP11-77K12.7 RP4-631H13.6 ITGB5 MTX1LP
TUBB4BP2 CTBP2P4 TAF7L TMED11P RP11-588L15.1 RP11-383J24.2 AL355480.2 MTND3P1 RP11-420K14.3 STRA6 RPL34P6 GDPD4 AANAT RAB7B CMKLR2 ADGRF5P1 RGMB LTBP1 ART1 RP11-46H11.2 CNTN6 AC013267.1 RP11-792A8.3 GAPDHP62 CANX
RP11-300D11.3 B4GALT5 CTD-2623N2.3 MAGI1 ASPH TRAJ4 C10orf95 RHOBTB3 RBFOX2 RP11-684B2.3 GLI3 BNIP3P27 GINS1 RPS17P5 NUBP1 UPF3AP3 AHCYL1 TLR3 ABC13-48559800H2.1 RP11-545M17.2 CEP192 RBBP8P1 APLP2 PTPN14 ARHGAP19-SLIT1
SCARB2 AL590762.11 ENPP7P8 GAPDHP46 GPR39 RP11-668G10.2 HMX3 MYPN POU5F1P6 IGFBP2 LAMC1 RP11-96O20.4 TNFRSF21 FAM197Y6 PLOD1 NIBAN2 BMP1 RP3-437C15.1 RP11-1109M24.14 ACO1 RPL12P18 LIMA1 CTD-3116E22.6 RP11-829H16.5 CTBP2P6
TRAJ8 KRT8P34 SPARC MTND4P23 EBAG9P1 EVC2 RP11-182I10.1 RXFP1 NONOP2 CYTL1 CTSB TGFBR2 AC011742.3 RP11-423E7.1 CHRNB3 ARHGAP39 DNAI3 CTNNA1 AC079248.1 AL132640.1 DPF1 CTSL SHROOM2 RPL23AP35 FZD10
FAM162B ADAMTS9 ITGA5 AGGF1P8 UACA CTC-308K20.4 MEGF11 CDKN2B OR52U1P RASAL2 PSMD10P1 RPGRIP1 IPO5 ACVR1B SNRPGP4 AMBN OR8S1 RP11-29H23.5 WLS UBTD1 AL022397.1 SLC6A15 RPS20P15 RP11-478C6.4 MMP14
VWA3B RP3-391O22.3 RP11-692M12.5 SYDE1 FOXF1 CTC-512J12.7 C11orf87 RPS3P2 LAMP1 P3H1 BACH1 RP11-406H23.5 PIWIL2 GS1-124K5.10 CTB-20D2.1 SUN3 EVC BACE1 NECAP1 TMEM165 CTC-359D24.3 TUSC3 QKI CT55 LOXL2
RP11-717K11.2 ARHGEF17 IGKV3D-20 COX7CP1 EFNB1 FBLL1 PCDHGA12 OR10AE1P FBN2 CALU PRMT8 FRMD7 PTH2R DYNC1H1 FZD1 TRAJ10 STX8P1 CYP2B7P ZC3HAV1L RNF141 SERPINB7 NOMO1 TSEN34 GNS SEC24D
